Disease: Coffin-Lowry syndrome
Species: Danio rerio
Database: Alliance of Genome Resources disease annotations
Description: A syndrome that is characterized by skeletal malformations, growth retardation, hearing deficit, paroxysmal movement disorders, and cognitive impairment in affected males and some carrier females, and has material basis in mutation in the RSK2 gene on chromosome Xp22.
Identifier: DOID:3783
Synonyms: CLS; Coffin syndrome; mental retardation with osteocartilaginous abnormalities
Parent terms: is a X-linked dominant disease; is a syndrome; is a X-Linked Intellectual Developmental Disorders
Evidence codes: IEA electronic annotation

Associated genes (4):
- rps6ka1 (ribosomal protein S6 kinase a, polypeptide 1): implicated via orthology, IEA based on S6kII (Dme)
- rps6ka3a (ribosomal protein S6 kinase A3a): implicated via orthology, IEA based on RPS6KA3 (Hsa)
- rps6ka3b (ribosomal protein S6 kinase A3b): implicated via orthology, IEA based on RPS6KA3 (Hsa), Rps6ka3 (Mmu), S6kII (Dme)
- rps6kal (ribosomal protein S6 kinase a, like): implicated via orthology, IEA based on S6kII (Dme)
